18922855-Table1
Homo sapiens, Harmonizome dataset GeneSigDB Published Gene Signatures

Study: PMID:18922855
Link: http://genesigdb.org/genesigdb/signaturedetail.jsp?signatureId=18922855-Table1
Set type: PubMedID
Association: gene-PubMedID associations by PubMedID of publication reporting gene signature
Measurement: association by data aggregation

Genes (100):
- STX10 (syntaxin 10)
- IL6R (interleukin 6 receptor)
- KIR2DL4 (killer cell immunoglobulin like receptor, two Ig domains and long cytoplasmic tail 4)
- TNF (tumor necrosis factor)
- NCR3 (natural cytotoxicity triggering receptor 3)
- NKG7 (natural killer cell granule protein 7)
- XCL2 (X-C motif chemokine ligand 2)
- KLRG1 (killer cell lectin like receptor G1)
- HLA-DRA (major histocompatibility complex, class II, DR alpha)
- CXCL9 (C-X-C motif chemokine ligand 9)
- IL23A (interleukin 23 subunit alpha)
- HLA-DQB1 (major histocompatibility complex, class II, DQ beta 1)
- ITGAX (integrin subunit alpha X)
- GZMK (granzyme K)
- IL15 (interleukin 15)
- TFR2 (transferrin receptor 2)
- CD99 (CD99 molecule (Xg blood group))
- CCR7 (C-C motif chemokine receptor 7)
- TNFSF15 (TNF superfamily member 15)
- IL7R (interleukin 7 receptor)
- CCR2 (C-C motif chemokine receptor 2)
- TRAT1 (T cell receptor associated transmembrane adaptor 1)
- CCL4 (C-C motif chemokine ligand 4)
- KLRF1 (killer cell lectin like receptor F1)
- CD300A (CD300a molecule)
- CCR8 (C-C motif chemokine receptor 8)
- CD28 (CD28 molecule)
- DPP4 (dipeptidyl peptidase 4)
- ITGB7 (integrin subunit beta 7)
- FN1 (fibronectin 1)
- GZMA (granzyme A)
- KLRC3 (killer cell lectin like receptor C3)
- LILRB1 (leukocyte immunoglobulin like receptor B1)
- TNFSF9 (TNF superfamily member 9)
- SELL (selectin L)
- H4C12 (H4 clustered histone 12)
- IFNGR1 (interferon gamma receptor 1)
- GJB1 (gap junction protein beta 1)
- HLA-DPB1 (major histocompatibility complex, class II, DP beta 1)
- CD27 (CD27 molecule)
- CD160 (CD160 molecule)
- KIR2DL3 (killer cell immunoglobulin like receptor, two Ig domains and long cytoplasmic tail 3)
- CXCR2 (C-X-C motif chemokine receptor 2)
- ITGAL (integrin subunit alpha L)
- SELPLG (selectin P ligand)
- HLA-C (major histocompatibility complex, class I, C)
- GZMB (granzyme B)
- ITGBL1 (integrin subunit beta like 1)
- CD244 (CD244 molecule)
- B3GAT1 (beta-1,3-glucuronyltransferase 1)
- HLA-DQA1 (major histocompatibility complex, class II, DQ alpha 1)
- IGF2R (insulin like growth factor 2 receptor)
- PRF1 (perforin 1)
- TXLNA (taxilin alpha)
- TNFRSF1B (TNF receptor superfamily member 1B)
- FCRL3 (Fc receptor like 3)
- HLA-G (major histocompatibility complex, class I, G)
- PCDH18 (protocadherin 18)
- KIR3DS1 (killer cell immunoglobulin like receptor, three Ig domains and short cytoplasmic tail 1)
- HLA-DRB1 (major histocompatibility complex, class II, DR beta 1)
- FLNA (filamin A)
- CFL2 (cofilin 2)
- ITGB1 (integrin subunit beta 1)
- KIR3DL2 (killer cell immunoglobulin like receptor, three Ig domains and long cytoplasmic tail 2)
- LTB (lymphotoxin beta)
- MSN (moesin)
- CDH18 (cadherin 18)
- NCAM1 (neural cell adhesion molecule 1)
- CD8B (CD8 subunit beta)
- LAIR2 (leukocyte associated immunoglobulin like receptor 2)
- HLA-DPA1 (major histocompatibility complex, class II, DP alpha 1)
- HLA-B (major histocompatibility complex, class I, B)
- IFITM2 (interferon induced transmembrane protein 2)
- ITGB2 (integrin subunit beta 2)
- CD80 (CD80 molecule)
- CD37 (CD37 molecule)
- PILRB (paired immunoglobin like type 2 receptor beta)
- NT5E (5'-nucleotidase ecto)
- PECAM1 (platelet and endothelial cell adhesion molecule 1)
- KLRB1 (killer cell lectin like receptor B1)
- MAL (mal, T cell differentiation protein (MAL blood group))
- KIR2DL1 (killer cell immunoglobulin like receptor, two Ig domains and long cytoplasmic tail 1)
- CCR9 (C-C motif chemokine receptor 9)
- IL2RA (interleukin 2 receptor subunit alpha)
- EFCAB13 (EF-hand calcium binding domain 13)
- CHL1 (cell adhesion molecule L1 like)
- CXCR3 (C-X-C motif chemokine receptor 3)
- ICAM1 (intercellular adhesion molecule 1)
- CD63 (CD63 molecule)
- FAF1 (Fas associated factor 1)
- LITAF (lipopolysaccharide induced TNF factor)
- CCL3 (C-C motif chemokine ligand 3)
- CCR4 (C-C motif chemokine receptor 4)
- IL1A (interleukin 1 alpha)
- PFN1 (profilin 1)
- ALCAM (activated leukocyte cell adhesion molecule)
- SELE (selectin E)
- PDCD1 (programmed cell death 1)
- KIR3DL1 (killer cell immunoglobulin like receptor, three Ig domains and long cytoplasmic tail 1)
- FCGR3B (Fc gamma receptor IIIb)
